KKII5
Homo sapiens, Probes & Drugs

Targets (4):
- KMT2A (lysine methyltransferase 2A): biochemical pActivity 4.4
- ALDH1A1 (aldehyde dehydrogenase 1 family member A1): biochemical pActivity 6.05
- RORC (RAR related orphan receptor C): biochemical pActivity 5.2
- MEN1 (menin 1): biochemical pActivity 4.4
